Gene set: Halo Nevus
Species: Homo sapiens
Database: Harmonizome dataset DisGeNET Gene-Disease Associations
Link: https://www.disgenet.org/browser/0/1/0/C0474824
Set type: disease
Association: gene-disease associations curated from genetic association studies
Measurement: genetic association by data aggregation from genome-wide association and other genetic association studies

Genes (12):
- IL22 (interleukin 22)
- HLA-C (major histocompatibility complex, class I, C)
- IL26 (interleukin 26)
- CD274 (CD274 molecule)
- CXCL10 (C-X-C motif chemokine ligand 10)
- CCR5 (C-C motif chemokine receptor 5)
- GZMB (granzyme B)
- RBM45 (RNA binding motif protein 45)
- GH1 (growth hormone 1)
- IFI30 (IFI30 lysosomal thiol reductase)
- HLA-DRB1 (major histocompatibility complex, class II, DR beta 1)
- CXCR3 (C-X-C motif chemokine receptor 3)
